didanosine
Homo sapiens, Probes & Drugs

Targets (7):
- MAPK1 (mitogen-activated protein kinase 1): biochemical pActivity 4.7
- ALB (albumin): biochemical pActivity 4.36
- GAG-POL: inhibitor
- PNP (purine nucleoside phosphorylase): substrate
- LMNA (lamin A/C): biochemical pActivity 4.9
- ERVW-4 (endogenous retrovirus group W member 4): inhibitor; cellular pActivity 5.21; drug target
- ALDH1A1 (aldehyde dehydrogenase 1 family member A1): biochemical pActivity 4.5
